CAMK2A (Homo sapiens): relations recorded in curated interaction databases

CAMK2A interacts with ACTA1 (IntAct) [PMID 32814053]; ACTN1 (IntAct/BioGRID/HPRD) [PMID 12223541, 25241761]; ACTN2 (HPRD) [PMID 16120608]; ACTN4 (BIND/BioGRID/HPRD) [PMID 11160423]; AGBL5 (BioGRID) [PMID 33961781]; AKT1 (IntAct/BioGRID) [PMID 16027165, 32814053]; ANGEL2 (BioGRID) [PMID 33961781]; APBB2 (IntAct) [PMID 32814053]; APP (IntAct) [PMID 32814053]; ARHGAP32 (BioGRID) [PMID 33961781]; ARHGEF39 (BioGRID) [PMID 33961781]; ARID5A (IntAct/BioGRID) [PMID 32296183]; ARL3 (IntAct/BioGRID) [PMID 27173435]; ARMC1 (IntAct/BioGRID) [PMID 26186194, 28514442]; ATF1 (BioGRID) [PMID 8663317]; ATF2 (BIND) [PMID 15546613]; ATP1A3 (IntAct) [PMID 32814053]; ATP2A2 (HPRD) [PMID 7929371]; ATP6V0C (BioGRID) [PMID 33961781]; BAG2 (IntAct/BioGRID) [PMID 31980649]; BAP1 (BioGRID) [PMID 33961781]; BDNF (IntAct) [PMID 32814053]; C1orf94 (IntAct/BioGRID) [PMID 32296183]; CALM1 (IntAct/DIP/BioGRID) [PMID 17353931, 20668654, 21884935]; CALM2 (IntAct/DIP/BioGRID) [PMID 17353931, 20668654, 21884935].
CAMK2A interacts with CALM3 (IntAct/DIP/BioGRID) [PMID 17353931, 20668654, 21884935]; CAMK2B (IntAct/BioGRID/HPRD) [PMID 9115241, 17353931, 27173435, 29426014, 32296183, 32707033 and 1 more]; CAMK2D (IntAct/DIP/BioGRID/HPRD) [PMID 9115241, 17353931, 20668654, 25852190, 28514442, 29426014 and 4 more]; CAMK2G (IntAct/BioGRID/HPRD) [PMID 9115241, 25852190, 31980649, 32296183, 32707033, 33961781]; CAMK2N1 (IntAct/BioGRID) [PMID 32707033]; CAMK2N2 (HPRD) [PMID 9724800]; CBS (IntAct) [PMID 32814053]; CBY1 (IntAct/BioGRID) [PMID 32707033]; CDC37 (IntAct/BioGRID) [PMID 31980649, 32296183]; CDC6 (BIND) [PMID 16109380]; CDCA8 (IntAct/BioGRID) [PMID 26186194, 28514442]; CDK5 (HPRD) [PMID 12223541]; CDK5R1 (BioGRID/HPRD) [PMID 12223541]; CDK5R2 (HPRD) [PMID 12223541]; CEBPB (HPRD) [PMID 1314426]; CHAT (HPRD) [PMID 12486117]; CHMP5 (IntAct/BioGRID) [PMID 17353931]; CKAP2 (IntAct/BioGRID) [PMID 32707033]; CLK1 (IntAct/BioGRID) [PMID 32707033]; CREB1 (BioGRID) [PMID 8663317]; CSNK2A1 (BIND) [PMID 15893730]; CSNK2B (BIND) [PMID 15893730]; CTDP1 (BIND) [PMID 15893730]; CUL4A (BioGRID) [PMID 32235678]; CYLD (BioGRID) [PMID 24614225].
CAMK2A interacts with DAPK2 (HPRD) [PMID 10629061]; DAZAP2 (IntAct/BioGRID) [PMID 32296183]; DBNL (IntAct/BioGRID) [PMID 29426014]; DCTN1 (IntAct/BioGRID) [PMID 27173435]; DCTN2 (IntAct/BioGRID) [PMID 27173435]; DDX21 (IntAct/BioGRID) [PMID 31980649]; DGUOK (IntAct/BioGRID) [PMID 26186194, 28514442]; DLG1 (BioGRID/HPRD) [PMID 12933808]; DLG3 (IntAct/BioGRID) [PMID 17353931]; DLGAP4 (HPRD) [PMID 15044063]; DNAAF2 (IntAct/BioGRID) [PMID 26186194, 28514442, 33961781]; DNAH14 (BioGRID) [PMID 33961781]; DR1 (BIND) [PMID 15893730]; DRAP1 (BIND) [PMID 15893730]; DSCAM (IntAct) [PMID 35914814]; DSG1 (IntAct/BioGRID) [PMID 31980649]; DTL (BioGRID) [PMID 33961781]; DUSP11 (BioGRID) [PMID 33961781]; DZIP1 (IntAct/BioGRID) [PMID 32707033]; E2F1 (BIND) [PMID 15706352]; E2F2 (BIND) [PMID 15706352]; E2F3 (BIND) [PMID 15706352]; E2F4 (BIND) [PMID 11799067, 15525513, 15706352, 15782160]; EGFR (HPRD) [PMID 1309762]; EIF4G2 (BioGRID) [PMID 33961781].
CAMK2A interacts with EIF4G3 (BioGRID) [PMID 33961781]; ELP1 (BioGRID) [PMID 33961781]; ELP2 (BioGRID) [PMID 33961781]; ELP3 (BioGRID) [PMID 33961781]; EMSY (BioGRID) [PMID 33961781]; ERCC3 (BIND) [PMID 15893730]; ETS1 (HPRD) [PMID 12475968]; FAM120A (BioGRID) [PMID 33961781]; FAM168A (IntAct/BioGRID) [PMID 32296183]; FAM168B (IntAct/BioGRID) [PMID 32296183]; FBL (IntAct/BioGRID) [PMID 31980649]; FKBP8 (BioGRID) [PMID 15757646]; FMR1 (IntAct) [PMID 31413325]; FNDC3B (BioGRID) [PMID 33961781]; FOXM1 (BIND) [PMID 15654331]; FXR1 (IntAct/BioGRID) [PMID 21653829]; G3BP2 (IntAct/BioGRID) [PMID 31980649]; GAPDH (IntAct) [PMID 32814053]; GFAP (HPRD) [PMID 2155236]; GIT1 (BioGRID) [PMID 18292392]; GLB1L2 (IntAct/BioGRID) [PMID 32296183]; GNAO1 (BioGRID) [PMID 26344197]; GPM6A (BioGRID) [PMID 33961781]; GRAMD1A (IntAct/BioGRID) [PMID 32707033]; GRIA1 (BioGRID) [PMID 24706758].
CAMK2A interacts with GRIA4 (IntAct) [PMID 10366608]; GRIN1 (BioGRID/HPRD) [PMID 9694809, 10862698]; GRIN2A (HPRD) [PMID 11104776]; GRIN2B (IntAct/BioGRID/HPRD) [PMID 9694809, 11459059, 16120608, 16436603, 19453375]; GTF2F1 (BIND) [PMID 15893730]; GTSE1 (BioGRID) [PMID 33961781]; H1-2 (IntAct/BioGRID) [PMID 31980649]; H1-3 (IntAct/BioGRID) [PMID 31980649]; H1-4 (IntAct/BioGRID) [PMID 31980649]; H2AC25 (IntAct/BioGRID) [PMID 31980649]; H2AC4 (IntAct/BioGRID) [PMID 31980649]; H2AC6 (IntAct/BioGRID) [PMID 31980649]; H2AC8 (IntAct/BioGRID) [PMID 31980649]; H3-3A (IntAct/BioGRID) [PMID 31980649]; H3-3B (IntAct/BioGRID) [PMID 31980649]; H3-4 (IntAct/BioGRID) [PMID 31980649]; H3-5 (IntAct/BioGRID) [PMID 31980649]; H3C1 (IntAct/BioGRID) [PMID 31980649]; H3C10 (IntAct/BioGRID) [PMID 31980649]; H3C11 (IntAct/BioGRID) [PMID 31980649]; H3C12 (IntAct/BioGRID) [PMID 31980649]; H3C13 (IntAct/BioGRID) [PMID 31980649]; H3C14 (IntAct/BioGRID) [PMID 31980649]; H3C15 (IntAct/BioGRID) [PMID 31980649]; H3C2 (IntAct/BioGRID) [PMID 31980649].
CAMK2A interacts with H3C3 (IntAct/BioGRID) [PMID 31980649]; H3C4 (IntAct/BioGRID) [PMID 31980649]; H3C6 (IntAct/BioGRID) [PMID 31980649]; H3C7 (IntAct/BioGRID) [PMID 31980649]; H3C8 (IntAct/BioGRID) [PMID 31980649]; H4C1 (IntAct/BioGRID) [PMID 31980649]; H4C11 (IntAct/BioGRID) [PMID 31980649]; H4C12 (IntAct/BioGRID) [PMID 31980649]; H4C13 (IntAct/BioGRID) [PMID 31980649]; H4C14 (IntAct/BioGRID) [PMID 31980649]; H4C15 (IntAct/BioGRID) [PMID 31980649]; H4C16 (IntAct/BioGRID) [PMID 31980649]; H4C2 (IntAct/BioGRID) [PMID 31980649]; H4C3 (IntAct/BioGRID) [PMID 31980649]; H4C4 (IntAct/BioGRID) [PMID 31980649]; H4C5 (IntAct/BioGRID) [PMID 31980649]; H4C6 (IntAct/BioGRID) [PMID 31980649]; H4C8 (IntAct/BioGRID) [PMID 31980649]; H4C9 (IntAct/BioGRID) [PMID 31980649]; HAX1 (IntAct/BioGRID) [PMID 26186194, 28514442, 33961781]; HDAC5 (BioGRID) [PMID 18292392]; HMGA1 (IntAct/BioGRID) [PMID 31980649]; HNRNPK (BioGRID) [PMID 22939629]; HNRNPUL2 (BioGRID) [PMID 33961781]; HPX (IntAct/BioGRID) [PMID 31980649].
CAMK2A interacts with HSF1 (HPRD) [PMID 11447121]; HSP90AA1 (IntAct/BioGRID) [PMID 22939624, 31980649, 32814053]; HSP90AB1 (IntAct/BioGRID) [PMID 22939624, 31980649]; HSP90AB2P (IntAct/BioGRID) [PMID 31980649]; HSPA8 (IntAct/BioGRID) [PMID 31980649]; HSPB1 (IntAct/BioGRID) [PMID 31980649]; HYAL3 (IntAct/BioGRID) [PMID 32296183]; IGF2BP3 (IntAct/BioGRID) [PMID 31980649]; INA (BioGRID) [PMID 33961781]; ITGA2B (BioGRID) [PMID 1650365]; ITGB1BP1 (HPRD) [PMID 9813144]; ITPKA (HPRD) [PMID 11468283]; ITPR2 (IntAct/BioGRID) [PMID 32707033]; ITPR3 (IntAct/BioGRID) [PMID 32707033]; ITPRID2 (IntAct/BioGRID) [PMID 32707033]; JUN (BIND) [PMID 15546613]; KANSL3 (BioGRID) [PMID 33961781]; KCNC1 (BioGRID) [PMID 19213956]; KDM5A (BIND) [PMID 15949438]; KRT18 (HPRD) [PMID 7523419]; KRT75 (IntAct/BioGRID) [PMID 32296183]; KRT76 (IntAct/BioGRID) [PMID 32296183]; KRTAP15-1 (IntAct/BioGRID) [PMID 32296183]; KRTAP19-3 (IntAct/BioGRID) [PMID 32296183]; KRTAP19-5 (IntAct/BioGRID) [PMID 32296183].
CAMK2A interacts with KRTAP19-7 (IntAct/BioGRID) [PMID 32296183]; KRTAP22-1 (BioGRID) [PMID 32296183]; KRTAP23-1 (IntAct/BioGRID) [PMID 32296183]; KRTAP6-1 (IntAct/BioGRID) [PMID 32296183]; KRTAP6-2 (IntAct/BioGRID) [PMID 32296183]; KRTAP6-3 (BioGRID) [PMID 32296183]; KRTAP8-1 (IntAct/BioGRID) [PMID 32296183]; LACTB (BioGRID) [PMID 33961781]; LASP1 (IntAct/BioGRID) [PMID 32296183]; LENG8 (IntAct/BioGRID) [PMID 32296183]; LIN54 (BioGRID) [PMID 33961781]; LRRC7 (BIND/HPRD) [PMID 11160423, 16120608]; LYPLA1 (BioGRID) [PMID 33961781]; MAP3K7 (BioGRID) [PMID 33961781]; MAP7 (BioGRID) [PMID 33961781]; MAPK8IP2 (IntAct) [PMID 32814053]; MAPT (IntAct/BioGRID/HPRD) [PMID 9771888, 17045592, 17512525, 32812023, 36634849]; MATCAP2 (BioGRID) [PMID 33961781]; MCM5 (BIND) [PMID 16109380]; MED23 (BIND) [PMID 15893730]; METAP1 (IntAct/BioGRID) [PMID 32707033]; MLF2 (IntAct/BioGRID) [PMID 32707033]; MOK (BioGRID) [PMID 33961781]; MPDZ (HPRD) [PMID 15312654]; MRPL11 (IntAct/BioGRID) [PMID 32296183].
CAMK2A interacts with MTG1 (BioGRID) [PMID 33961781]; MYC (BIND) [PMID 15944709]; MYCN (BioGRID) [PMID 35013218]; NBEAL2 (IntAct) [PMID 29187380]; NBL1 (IntAct) [PMID 32814053]; NINL (IntAct/BioGRID) [PMID 26485645, 27173435]; NIT1 (BioGRID) [PMID 33961781]; NOS1 (HPRD) [PMID 10400690]; NOS3 (BioGRID) [PMID 11397791]; NPM1 (IntAct/BioGRID) [PMID 31980649]; NR2F6 (IntAct) [PMID 20195357]; NTAQ1 (IntAct/BioGRID) [PMID 32296183]; NUFIP1 (IntAct/BioGRID) [PMID 26186194, 28514442, 33961781]; NUP214 (IntAct/BioGRID) [PMID 32707033]; NUP62 (IntAct/BioGRID) [PMID 32707033]; NUP88 (IntAct/BioGRID) [PMID 32707033]; OGT (IntAct/BioGRID) [PMID 32707033]; ORC1 (BIND) [PMID 16109380]; ORC2 (BIND) [PMID 16109380]; ORC4 (BIND) [PMID 16109380]; PATL1 (BioGRID) [PMID 33961781]; PCBP1 (IntAct/BioGRID) [PMID 31980649]; PDC (HPRD) [PMID 2394752]; PDE4A (IntAct/BioGRID) [PMID 32707033]; PECAM1 (IntAct) [PMID 32814053].
CAMK2A interacts with PIK3R1 (IntAct) [PMID 32814053]; PIP5K1A (BioGRID) [PMID 33961781]; PKP4 (BioGRID) [PMID 33961781]; PLCG1 (BioGRID) [PMID 18292392]; PLD2 (BioGRID) [PMID 33961781]; PLEKHA5 (BioGRID) [PMID 33961781]; PLPP1 (IntAct) [PMID 32814053]; PMFBP1 (BioGRID) [PMID 33961781]; PNKP (BioGRID) [PMID 33961781]; PNP (IntAct) [PMID 32814053]; POLR2A (BIND) [PMID 15899964]; POLR2D (BIND) [PMID 15893730]; PPM1F (IntAct/BioGRID) [PMID 11559703]; PRKCB (IntAct) [PMID 32814053]; PRKN (BioGRID) [PMID 11679592]; PRNP (IntAct/BioGRID) [PMID 29791485]; PSMC5 (BioGRID) [PMID 20178748, 22496558]; PTK2B (IntAct) [PMID 31413325]; PTTG1 (BioGRID) [PMID 24781523]; PUSL1 (BioGRID) [PMID 33961781]; RAB21 (BioGRID) [PMID 33961781]; RAB5A (IntAct) [PMID 32814053]; RAD23A (BioGRID) [PMID 23260144]; RALGAPB (IntAct/BioGRID) [PMID 32707033]; RALYL (IntAct/BioGRID) [PMID 32296183].
CAMK2A interacts with RARA (BioGRID) [PMID 31980649]; RB1 (BIND) [PMID 15949438]; RBFOX2 (IntAct/BioGRID) [PMID 32296183]; RBL2 (BIND) [PMID 15525513, 15949438]; RBM14 (BioGRID) [PMID 33961781]; RBM47 (IntAct/BioGRID) [PMID 32296183]; RBMS2 (BioGRID) [PMID 33961781]; RBPMS (IntAct/BioGRID) [PMID 32296183]; RBPMS2 (IntAct/BioGRID) [PMID 32296183]; RCHY1 (IntAct/BioGRID) [PMID 17568776]; RHOBTB1 (BIND) [PMID 15949438]; RHOXF2 (IntAct/BioGRID) [PMID 32296183]; RIMS1 (BioGRID) [PMID 12871946]; RPAP1 (BioGRID) [PMID 31980649]; RPL39 (IntAct/BioGRID) [PMID 31980649]; RPL39P5 (IntAct) [PMID 31980649]; RPL6 (IntAct/BioGRID) [PMID 31980649]; RPUSD4 (BioGRID) [PMID 33961781]; RRAD (HPRD) [PMID 9115241]; RRP7A (IntAct/BioGRID) [PMID 26186194, 28514442]; RSL1D1 (IntAct/BioGRID) [PMID 31980649]; S100B (IntAct) [PMID 32814053]; SEC16A (IntAct/BioGRID) [PMID 31980649]; SECISBP2L (BioGRID) [PMID 33961781]; SENP5 (BioGRID) [PMID 33961781].
CAMK2A interacts with SFN (IntAct) [PMID 36931259]; SHC1 (IntAct) [PMID 32814053]; SLC6A3 (BioGRID) [PMID 22514303]; SMAD2 (IntAct/BioGRID/HPRD) [PMID 11027280, 25241761]; SMAD3 (IntAct) [PMID 32814053]; SMCHD1 (BioGRID) [PMID 33961781]; SMCR8 (BioGRID) [PMID 33961781]; SMG6 (BioGRID) [PMID 33961781]; SNRK (IntAct/BioGRID) [PMID 32707033, 33961781]; SOX5 (IntAct/BioGRID) [PMID 32296183]; SPMIP9 (IntAct/BioGRID) [PMID 32296183]; SQSTM1 (BioGRID) [PMID 14702098]; SRF (HPRD) [PMID 10753652]; SSBP2 (IntAct/BioGRID) [PMID 27173435]; STAT5A (BIND) [PMID 15735688]; STUB1 (IntAct) [PMID 32814053]; SUB1 (BIND) [PMID 15893730]; SUOX (IntAct/BioGRID) [PMID 32296183]; SYNGAP1 (HPRD) [PMID 15044063, 15312654]; TAB1 (BioGRID) [PMID 33961781]; TAB2 (IntAct/BioGRID) [PMID 32296183, 33961781]; TAF1 (BIND) [PMID 15899964]; TANC1 (HPRD) [PMID 15673434]; TBP (BIND) [PMID 15893730]; TCAF1 (IntAct/BioGRID) [PMID 32296183].
CAMK2A interacts with TFAP2D (IntAct/BioGRID) [PMID 32296183]; THAP11 (BioGRID) [PMID 33961781]; TIAL1 (IntAct/BioGRID) [PMID 32296183]; TOM1 (IntAct) [PMID 32814053]; TRIM27 (IntAct/BioGRID) [PMID 32707033]; TRIM55 (IntAct/BioGRID) [PMID 31391242]; TRIM63 (IntAct/BioGRID) [PMID 31391242]; TRIM67 (BioGRID) [PMID 36215168]; TSR2 (IntAct/BioGRID) [PMID 32296183]; TTC5 (IntAct/BioGRID) [PMID 32296183]; TUBA4A (IntAct/BioGRID) [PMID 31980649]; UBE2K (IntAct) [PMID 32814053]; UNG (IntAct) [PMID 32814053]; USP53 (BioGRID) [PMID 35654790]; USP7 (IntAct/BioGRID) [PMID 32707033]; UTP14A (IntAct) [PMID 32814053]; VARS1 (IntAct/BioGRID) [PMID 32296183]; VIM (IntAct) [PMID 32814053]; VPS29 (IntAct) [PMID 32814053]; WASF2 (HPRD) [PMID 15140879]; WDR76 (BioGRID) [PMID 33961781]; XRN1 (BioGRID) [PMID 33961781]; YES1 (IntAct/BioGRID) [PMID 32707033]; YWHAB (BioGRID) [PMID 12619878]; YWHAE (IntAct) [PMID 36931259].
CAMK2A interacts with YWHAQ (BioGRID) [PMID 18292392]; ZBTB32 (IntAct/BioGRID) [PMID 32296183]; ZFP36L2 (BioGRID) [PMID 29449217]; ZMYM1 (IntAct/BioGRID) [PMID 25852190, 32707033].
CAMK2A is in a complex with ACTN4 (CORUM) [PMID 11160423]; ATP2A2 (CORUM) [PMID 19671701]; CALM1 (CORUM) [PMID 19671701]; CALM2 (CORUM) [PMID 19671701]; CALM3 (CORUM) [PMID 19671701]; KPNA1 (CORUM) [PMID 19671701]; LRRC7 (CORUM) [PMID 11160423].